ZNF846 human tf ARCHS4 coexpression
Homo sapiens, Enrichr library ARCHS4 TFs Coexp

Set type: genes whose expression correlates most with the named gene across public RNA-seq samples
Resource: http://amp.pharm.mssm.edu/archs4

Genes (299):
NOXRED1, MYADML, SUGT1, NUGGC, MFSD8, SWSAP1, TMEM236, SIGLEC11, TRBV4-2, NDUFC1, MRPS17P1, RP11-2I17.1, ACSM6, RP11-763B22.7, AC005176.2, POLR3K, TLK1, KIR3DX1, CTC-448F2.6, RP1-7G5.5, TERB1, CATIP, MRPS33, IZUMO2, IL13,
XPNPEP3, KCNG4, TRMT10B, COX16, POLN, WNT9B, PDCD6IPP2, AC016712.1, RP11-535M15.2, ZNF66, RP11-52B19.10, RP11-549L6.2, RAD51C, LYRM7, MISO1, RP11-492M23.2, ZNF487, C1orf56, RP11-111M22.2, STAG3L2, RP5-1000K24.2, ASMT, GPR183, ACTG1P9, MPLKIP,
DRC8, SYT17, KCTD6, RP11-586D19.1, EIF1B, XPA, ZNF226, WHAMMP3, POU2F3, EAF2, LDHBP1, ZNF483, TPTE2P2, ACTG1P23, PIGBOS1, BMS1P4, ACTBP14, ACOXL, RGPD5, KB-1980E6.2, STRC, ZNHIT3, STXBP4, EEF1A1P7, C5AR2,
CHMP4A, HYPK, FMC1, RASGEF1B, GTF2IRD2, ZNF492, STRN3, FBXO48, AC110926.4, TRIM73, RP11-44F14.1, MTND4P30, ZNF382, OR4A14P, RP11-33A14.3, TMEM266, ZSWIM7, ZDHHC15, KATNAL2, TIMM10B, SPAAR, ZNF506, RP11-169L17.3, BNIP3P28, MDS2,
RHBG, SERF1A, ZNF716, C4orf36, ABC7-42404400C24.1, AL049794.1, ZNF814, RP11-286N22.8, TMEM105, ANKRD36B, SARAF, HCAR1, RP11-405L18.4, MCUB, AC124312.1, ZNF347, MRLN, ZNF321P, LIPT1, SLIRP-OT1, ZNF844, CCDC32, RP11-266L9.1, AC104297.1, RPL15P18,
ZNF286B, ACTBP1, ZNF486, SIGLEC8, PTGES3L, NOS2P3, IFT81, PPP5D1P, CNBD2, EEF1A1P4, USP33, PRSS27, ZNF793, UQCRHL, AP4S1, ARX, TMEM68, RP11-203M5.6, P2RX5-TAX1BP3, PRELID1P1, CTD-2521M24.4, MCF2L2, CRYBB2P1, MIER1, RP11-428G5.7,
ORMDL1, MKRN4P, FTH1P20, ADGRD2, GSTT4, CYP27C1, FAM153CP, ABCB9, LINC03042, RP11-310N16.1, IL4, OLA1P3, EEF1A1P38, THAP6, CHST12, RP11-259P6.3, AKR7L, ZNF684, SUGT1P3, SUZ12P1, AMD1P4, ZNF430, PKD1L2, GTF2IP7, C1orf167,
AP003068.18, PCDHB13, XKR5, ZNF426, RPL32P9, TMEM192, RP11-456J20.1, RP11-30K9.1, ZNF766, KCP, ZKSCAN3, RP11-345J4.5, FBXO36, IL33R, TRAV1-2, NPFFR1, ZNF674, TMEM170A, SKP1, EFCAB6, RAD52, ZNF567, AL360294.1, RP11-730A19.5, FLJ42102,
SYNJ2BP-COX16, SCRG1, RP11-366L18.1, ZNF713, PIP5KL1, SDCCAG8, GLIPR1L2, VTI1BP2, RP11-307A17.2, RP11-849H4.2, FBXO43, VENTXP4, ZBTB25, ZNF99, OLA1P2, F2RL3, IPO5P1, LDHAL6CP, SETP10, ZDHHC24, SEPTIN14, FFAR4, SLC60A2, USHBP1, XKR9,
HNRNPA1P9, ACBD7, GALR1, NUP42, ZNF829, ISL1, TAF9B, EFCAB3, ZNF969P, OR7D2, ANKRD33, ASPA, DNAJC19, CTC-281F24.3, RP11-267J23.1, PBOV1, C2orf81, RPL7P52, RAD9B, ZNF789, KIF6, PDE4C, PRXL2C, PCBD2, ZBTB8B,
ZNF273, RP1-34L19.1, ZNF665, ZNF626, RP11-252A24.2, AP1S3, DSEL, RP11-5A11.2, ZNF320, HMGB1P8, DYNC2LI1, INGX, EEF1A1P36, ZBTB8A, PCDHA9, AC156455.2, MATN1, RP11-330L19.2, ELOCP33, SPCS1, RPL5P27, ZSCAN5A, SLC26A8, ZNF292, MORN3,
MDM4, TAS2R4, DZANK1, RP11-217O12.1, RP1-228P16.7, KLC3, ZNF583, AL353898.1, LRRC36, HAMP, HMGB1P39, TMEM213, ZNF283, RP5-988G15.1, TSPAN31, OLAH, RP11-570L14.1, CA5A, PPIL4, NAT16, TMEM52B, YWHAQP5, C2orf92, HNRNPA1P19
